Organism: Homo sapiens
Source: ChEA3 tissue library, innate immunity
Content: genes co-expressed with the factor in samples of this tissue

Co-expressed genes (300):
BOLA2B CWC15 THAP7 MED31 ZHX1-C8orf76 SMIM7 RP11-1021N1.1 RCE1 LRRC47 BSG ANKRD39 SIGLEC17P UQCR10 ALDH4A1 C2orf69 NCBP2AS2 RNF121 SUGT1P3 TMA16 VAMP3 ING2 SMUG1 HCG4P5 SDR39U1 CLYBL
SCAMP3 PCBD1 EPM2A NTNG1 NAXE TMED4 FAM174C XXBAC-BPG181M17.5 SLC35E4 AC104532.2 COMMD2 TNNI2 SHLD3 PSMG2 LRRC37A5P UBA3 FKBP7 EMC7 LRPAP1 GAPDHP61 PPP2R1B SIGLEC11 ERG28 SUMF2 ALG1
VPS33B CSTF1 AC018755.18 ERCC3 RPP14 RAB8A UBXN8 TOR1A GTF2H1 RP11-613M10.9 MMGT1 RNASEL SNAPC5 HMGN2P4 SLC35B1 MOK PNPLA3 STRA13 RRAS PDCD2L TSLIG2 MTCO1P15 ALDH1B1 STBD1 ZNF43
AC027612.6 FKBP1C IDNK ISCU ZNF708 PREB MED29 HEATR3 FDX1 INTS15 IVNS1ABP MS4A4A TMEM14B NUDT8 AAMP DRG2 SRD5A3 CDIP1 THAP4 MED8 DPCD SETD9 ECHS1 DPH3 CCDC25
C9orf85 GOPC STX16 NPAT TXNDC9 MAN2B2 MTATP8P2 TATDN1 TMEM35B ATG4C CDK2AP2 HSPA14 SIGLEC7 DEPDC7 PPIB ZNF713 DEMA1 ANGEL1 SPATA20 EGLN1P1 QPCT PFDN2 ABHD14A-ACY1 INHCAP PMS2P4
IFI27L1 MESD CTDSPL2 TTI1 C15orf61 NOP16 ACTR1B ADK ZNF35 RPL23P2 HIBCH UBE2L5 POTEJ EDEM2 SLC39A9 GLYCTK RP11-80H5.5 WDFY1 MAP10 PIK3R1 ARV1 RAB11A SERGEF ZNF343 G6PC3
IER3IP1 AP1S1 NSUN4 C11orf58 DUSP28 LIN54 PGA3 CRIPT EMC1 PCYOX1 CNNM3 HGH1 GGH HYAL2 ARCN1 DZANK1 LSM2 PLEKHA3 HINT2 TCEAL1 COQ8B ATG12 PPP1CA ZDHHC21 PANK2
TOX4P1 RARS1 KDSR AC000367.1 CCDC34 PIP4P2 PSMD7 CYB5R1 LDLRAD3 TMSB4XP4 MBIP MADCAM1 IMP3 SCIMP MARK2 LAIR1 RP11-20I23.3 POMC MAIP1 AIG1 YKT6 C19orf25 CCDC107 TPCN2 AIF1
UTP3 UNC50 IPO5P1 GINM1 MIPEPP3 CREG1 SNHG33 ZNF420 IGFBP6 R3HCC1L TXNDC12 FDX2 MCAM PIGBOS1 CTSO MRS2 ABCC6P1 SPATC1L CEP43 GOT2 TSPAN12 ABHD16A POGLUT3 TET2 ATP6V1E1
PMS2P7 POLR2H PIP5KL1 SELENOT GARIN5A TAF12 RPS19BP1 AMDHD1 MTND2P29 SPIN2B ZMYND12 TIMM10B MNS1 CTSV RP11-529H22.1 TMEM42 RAB14 USP38 RP11-275F13.3 IGHMBP2 POLM CHIC2 HAGH CTD-3092A11.1 ABHD13
ABCC11 URI1 GPR143 ZNF737 ATG13 HTR7P1 VSIG10L PIGF SDF2 TMEM143 LACTB2 MPC1 GSTT1 LPCAT4 FAF2 TRMT112 ZNF821 RETSAT IGKV3D-15 NDUFC1 AC069368.3 POLDIP2 RSPH3 LSM4 HGSNAT
CH17-8C20.4 RP11-114H24.4 CCDC106 SDHA PMS1 TOMM6 COG3 NBPF17P RP11-667K14.8 GLB1 CD99 CFAP68 TBC1D10A DCTPP1 AC090958.1 MTBP ACBD3 CD302 RP11-554D14.2 CRLF3 GAPDHP70 CDA CDY14P CDY23P NCSTNP1

Transcription factor: ZBTB49 (zinc finger and BTB domain containing 49)
